regulation of NAD metabolic process
Bos taurus, Gene Ontology annotations

Any process that modulates the frequency, rate or extent of NAD metabolic process.

Identifier: GO:1902688
Synonyms: regulation of NAD (oxidized) metabolic process; regulation of NAD (oxidized) metabolism; regulation of NAD metabolism; regulation of nicotinamide adenine dinucleotide metabolic process; regulation of nicotinamide adenine dinucleotide metabolism; regulation of oxidized NAD metabolic process
Parent terms: is a regulation of purine nucleotide metabolic process
Regulates: regulates NAD+ metabolic process
Aspect: biological process
Evidence codes: IEA electronic annotation

Genes annotated directly (1):
- MACROH2A1 (macroH2A.1 histone): involved in, IEA
